Organism: Homo sapiens
Source: miEAA, miRTarBase mature

microRNAs (15):
- hsa-miR-192-5p
- hsa-miR-2114-3p
- hsa-miR-215-5p
- hsa-miR-3064-5p
- hsa-miR-4677-3p
- hsa-miR-4679
- hsa-miR-4687-3p
- hsa-miR-484
- hsa-miR-490-3p
- hsa-miR-6501-3p
- hsa-miR-6504-5p
- hsa-miR-6819-3p
- hsa-miR-6823-3p
- hsa-miR-6877-3p
- hsa-miR-7974

microRNA set: PPP1R26
